Structure: neuron of the dorsal anterior lateral group of the protocerebrum
Species: Drosophila melanogaster
Database: Alliance of Genome Resources curated wild-type expression
Description: A neuron whose cell body is located in the adult dorsal anteriolateral protocerebrum (Xia et al., 2005), extending its dendrites mainly in the superior dorsofrontal protocerebrum. There are two pairs of such neuron per hemisphere, called DAL and DAL2 (Feng et al., 2021). They are involved in long-term memory processing.
Identifier: FBbt:00110034
Parent terms: is a supraesophageal ganglion neuron; is a adult CNS neuron; part of adult brain
Child terms with annotated genes: dorsal anterior lateral 2 neuron of the protocerebrum (1)

Genes expressed here (10):
- CaMKII (Calcium/calmodulin-dependent protein kinase II): (adult stage, immunohistochemistry) PMID:22323813; (adult stage, in situ reporter) PMID:22323813
- cer (crammer): (adult stage, in situ reporter) PMID:22323813
- ChAT (Choline acetyltransferase): (adult stage, in situ reporter) PMID:22323813
- cry (cryptochrome): (adult stage, in situ reporter) PMID:22323813
- Ddc (Dopa decarboxylase): (adult stage, immunohistochemistry) PMID:22323813; (adult stage, in situ reporter) PMID:22323813
- Hn (Henna): (adult stage, in situ reporter) PMID:22323813
- Nmdar1 (NMDA receptor 1): (adult stage, immunohistochemistry) PMID:22323813
- Nmdar2 (NMDA receptor 2): (adult stage, immunohistochemistry) PMID:22323813
- per (period): (adult stage, in situ reporter) PMID:22323813; (adult stage, immunohistochemistry) PMID:22323813
- teq (Tequila): (adult stage, immunohistochemistry) PMID:22323813

Further genes annotated to more specific terms (1):
NPF
